# Highly expressed in iPSC

Organism: Rattus norvegicus
Source: miEAA, Cellular miRNAome Highly expressed mature

microRNAs (5):
rno-miR-92a-3p, rno-miR-21-5p, rno-miR-103-3p, rno-miR-10a-5p, rno-miR-10b-5p
